Organism: Bos taurus
Source: Gene Ontology annotations
Aspect: biological process
Evidence codes: IEA electronic annotation; ISS sequence or structural similarity

Genes annotated directly (2):
- PRKCB (protein kinase C beta): involved in, ISS; IEA
- TRIB3 (tribbles pseudokinase 3): involved in, IEA

Further genes annotated to more specific terms (26):
ADIPOQ, AKT1, APPL2, C1QTNF12, C3, CLIP3, CREBL2, ERFE, FGF19, FGF21, GRB10, IGF1, INPP5K, IRS1, IRS2, LEP, NFE2L2, NR4A3, PID1, PIK3R1, POU4F2, PRKCI, PTH, PTPRM, SMIM43,
ZDHHC7

GO term: regulation of D-glucose transmembrane transport
Any process that modulates the frequency, rate or extent of glucose transport across a membrane. Glucose transport is the directed movement of the hexose monosaccharide glucose into, out of or within a cell, or between cells, by means of some agent such as a transporter or pore.
Identifier: GO:0010827
Synonyms: regulation of glucose transmembrane transport
Parent terms: is a regulation of transmembrane transport
Regulates: regulates D-glucose transmembrane transport
Child terms with annotated genes: positive regulation of D-glucose transmembrane transport (21); negative regulation of D-glucose transmembrane transport (6); regulation of D-glucose import across plasma membrane (19)
